Compounds and their targets, DrugCentral
Organism: Staphylococcus aureus

biapenem: Penicillin-binding protein 4 (Q5D1E9; enzyme)
cefdinir: Pencillin binding protein 2a; Penicillin binding protein 2'; Penicillin binding protein, PBP2; Penicillin-binding protein 2; Penicillin-binding protein 2'; Peptidase (mecA; enzyme)
ceftobiprole medocaril: MecA (mecA; pIC50 5.49; enzyme)
ciprofloxacin: DNA topoisomerase 4 subunit A (parC; inhibitor; pIC50 6; enzyme)
clavulanic acid: Beta-lactamase (blaZ; pMPC 8.719; enzyme)
cloxacillin: Penicillin-binding protein (pbp4|mecA|pbpA|PBP2|pbpF; inhibitor; mechanism of action; enzyme)
dasatinib: Quinolone resistance protein NorA (norA; pIC50 4.94; transporter)
dicloxacillin: Penicillin-binding protein (pbp4|mecA|pbpA|PBP2|pbpF; inhibitor; mechanism of action; enzyme)
ertapenem: Penicillin-binding protein 4 (Q5D1E9; enzyme)
gatifloxacin: DNA topoisomerase 4 subunit A (parC; pIC50 5.92; enzyme)
gefitinib: Quinolone resistance protein NorA (norA; pIC50 5.01; transporter)
gemifloxacin: DNA topoisomerase 4 subunit A (parC; pIC50 6.52; enzyme)
iclaprim: Dihydrofolate reductase (folA; pKi 10.1; enzyme)
imipenem: Penicillin-binding protein 4 (Q5D1E9; pIC50 7.3; enzyme)
meropenem: Penicillin-binding protein 4 (Q5D1E9; enzyme)
methotrexate: Dihydrofolate reductase (folA; pKi 9; enzyme)
meticillin: Beta-lactam-inducible penicillin-binding protein (pbp; enzyme)
meticillin: Penicillin-binding protein (pbp4|mecA|pbpA|PBP2|pbpF; inhibitor; mechanism of action; enzyme)
moxifloxacin: DNA topoisomerase 4 subunit A (parC; pIC50 6.1; enzyme)
mupirocin: Isoleucine--tRNA ligase (ileS; inhibitor; mechanism of action; enzyme)
nafcillin: Penicillin-binding protein (pbp4|mecA|pbpA|PBP2|pbpF; inhibitor; mechanism of action; enzyme)
nicardipine: Quinolone resistance protein NorA (norA; pIC50 4.64; transporter)
norfloxacin: DNA topoisomerase 4 subunit A (parC; pIC50 5.46; enzyme)
novobiocin: DNA gyrase subunit B (gyrB; pIC50 6.9; enzyme)
oxacillin: Penicillin-binding protein (pbp4|mecA|pbpA|PBP2|pbpF; inhibitor; mechanism of action; enzyme)
paroxetine: Quinolone resistance protein NorA (norA; pIC50 5.15; transporter)
reserpine: Quinolone resistance protein NorA (norA; pIC50 5.15; transporter)
rose bengal: Protein translocase subunit SecA 1 (secA1; pIC50 6.3; unclassified)
rose bengal: Protein translocase subunit SecA 2 (secA2; pIC50 5.7; unclassified)
sulbactam: Beta-lactamase (blaZ; pIC50 5.19; enzyme)
tazobactam: Beta-lactamase (blaZ; pIC50 6.527; enzyme)
triclosan: Enoyl-[acyl-carrier-protein] reductase [NADPH] (fabI; pIC50 7.23; enzyme)
trimethoprim: Dihydrofolate reductase (folA; pKi 8.92; enzyme)
